Lynch syndrome 1
Xenopus laevis, Alliance of Genome Resources disease annotations

A Lynch syndrome that has material basis in heterozygous mutations in the MSH2 gene on chromosome 2p21-p16.

Identifier: DOID:0070271
Synonyms: COCA 1; COCA1; Colon cancer, familial nonpolyposis, type 1; FCC1; hereditary non-polyposis colon cancer type 1; hereditary nonpolyposis colorectal cancer, type 1
Parent terms: is a Lynch syndrome
Evidence codes: IEA electronic annotation

Associated genes (1):
- msh2.L (mutS homolog 2 L homeolog): implicated via orthology, IEA based on MSH2 (Hsa)
